# NFATC4 (nuclear factor of activated T cells 4)

Organism: Homo sapiens
Source: ChEA3 tissue library, prostate
Content: genes co-expressed with the factor in samples of this tissue

Co-expressed genes (300):
COL4A2, HDAC7, NYNRIN, DTX3, SEMA4C, SPEG, JPH2, KANK2, TNS2, STAT2, COL4A1, FCGRT, MAN2C1, ATG16L2, COL5A3, SMOC1, OSBPL7, LRP1, ARHGEF17, CALCOCO1, TAGLN, TIMP2, C1QTNF1, DENND2B, GAS6,
PDLIM7, ADGRA2, PLEKHO2, ITGA7, AP1G2, RASL12, ZBTB4, IRAG1, LAMB2, NR2F1, ZSWIM8, ENGASE, LENG8, ATF6B, IGFBP4, DOCK6, SHFL, PILRB, TSPAN18, SH2B1, LIMS2, MYO15B, SLC12A4, LTBP3, MAPK8IP3,
FLNA, CAPS, ACTA2, C1S, ZCCHC24, TAF1C, FHIP2B, SGSM2, CDK5RAP3, STAT6, ARAP1, EPHB6, PLIN4, DCAF5, ZNF423, NCKAP5L, FAIM2, ADCY5, STRA6, ARHGEF40, SRSF5, COL18A1, MICALL2, RBPMS, DMPK,
TLE2, OBSL1, PLXNB1, LTBP4, CBX7, PHF1, LOXL1, ADAM33, ASB2, TSPOAP1, GSN, GABBR1, IRF9, EML3, MCAM, CUEDC1, MBD6, CNN1, COL16A1, PPP1R12C, LCAT, COL1A1, SVIL, UNC13D, FBLN1,
CSRP1, IGFBP5, BOC, NXPH3, DACT1, COL6A2, ABR, ENDOV, C1R, TMUB2, SYNPO, EMILIN1, APOBEC3G, ACCS, TNFSF12, FBLN5, CRY2, RAPGEF3, ADAMTS10, PDGFRB, PNMA8B, ZNF444, ARHGEF1, COL6A1, FBXW4,
TGFB1I1, FLYWCH1, NEIL1, EFEMP2, FAM193B, MRGPRF, TUBGCP6, TNS1, A2M, PIP5K1C, ITPKB, TCIRG1, JPH4, KSR1, HIC1, HDAC5, MMP2, PGS1, CYBC1, ACACB, PODN, PKD1, SNRNP70, PTGIS, ZNF496,
TMEM94, TPSB2, SORBS1, CSAD, PHLDB1, ISLR, NXF1, INPPL1, CACNA1C, LDB3, SERPING1, TYK2, CLIP3, CHKB, ANO1, SLC12A9, PHC1, ELN, DLGAP4, CTDSP2, PML, TMEM63A, PYGM, NUCB1, ITGB3,
LGALS3BP, HEXD, LZTS2, ABCD4, TTLL3, GDPD5, CDK10, FMNL3, EZH1, MSRB3, NFASC, FOXF1, PTOV1, MAP1A, ACTG2, SEC31B, RIN3, SLC8B1, MYH11, MAU2, WNK4, CACNA1H, UNK, ARHGAP27, IL4R,
FCHSD1, GNPTG, SORBS3, TEAD3, ITIH5, ARFGAP2, ANGPTL2, PRRT2, AOC3, ZNF469, PAMR1, CYTH1, WFDC1, RASD2, RHBDF1, SMTN, SNX33, NLRP1, MYO9B, ADCY6, HOXB3, JAK3, UBA7, TPM2, PACS1,
TEPSIN, CCDC92, PLXNA3, FES, DCN, ARFGAP1, DAAM2, TRANK1, PRELP, SYNGR1, NPIPA1, SOD3, CCDC9B, FZD7, VAMP1, SLC27A1, ADCY4, POU6F1, ULK1, MEF2D, ALOX5AP, FXYD1, LPIN3, PRDM11, ATG4B,
DENND2A, COL14A1, POFUT2, NISCH, COL27A1, FGFR1, THSD4, GIGYF1, BBS1, PBX2, PACS2, RARA, TCF21, PKD1P6, MXRA7, PABPN1, ENG, REC8, MLLT6, CMKLR1, ZSCAN18, FER1L4, ACSF2, RTEL1-TNFRSF6B, ANKRD13D,
MATN2, NCOR2, KCNMB1, CMTM3, EGFL8, TPSAB1, ATG14, CSPG4, MYL9, CPAMD8, TSC2, XYLT2, MOB2, CYTH2, LMF1, TEP1, GGT5, EHBP1L1, EVL, SOX13, VSTM4, GPR173, HLA-C, MZF1, TIMP3
